Gene list: Sperm Motility And Taxes R-HSA-1300642
Species: Homo sapiens
Database: Enrichr library Reactome 2022
Set type: genes taking part in a curated pathway
Resource: https://reactome.org/download-data

Genes (9):
- CATSPER4 (cation channel sperm associated 4)
- CATSPER1 (cation channel sperm associated 1)
- CATSPERB (catsper channel auxiliary subunit beta)
- CATSPER3 (cation channel sperm associated 3)
- KCNU1 (potassium calcium-activated channel subfamily U member 1)
- HVCN1 (hydrogen voltage gated channel 1)
- CATSPERG (catsper channel auxiliary subunit gamma)
- CATSPERD (catsper channel auxiliary subunit delta)
- CATSPER2 (cation channel sperm associated 2)
